Organism: Homo sapiens
Source: Human Phenotype Ontology gene annotations

Genes with this phenotype in their diseases (12):
- PIK3R1 (phosphoinositide-3-kinase regulatory subunit 1): Activated PI3K-delta syndrome 2 (ORPHA:693681, frequent)
- CTPS1 (CTP synthase 1): combined immunodeficiency due to CTPS1 deficiency (OMIM:615897, 3/3)
- PIK3CD (phosphatidylinositol-4,5-bisphosphate 3-kinase catalytic subunit delta): immunodeficiency 14 (OMIM:615513, 10/11)
- IKBKG (inhibitor of nuclear factor kappa B kinase regulatory subunit gamma): ectodermal dysplasia and immunodeficiency 1 (OMIM:300291, 1/1)
- EPG5 (ectopic P-granules 5 autophagy tethering factor): Vici syndrome (OMIM:242840); Vici syndrome (ORPHA:1493, occasional)
- ADA (adenosine deaminase): severe combined immunodeficiency, autosomal recessive, T cell-negative, B cell-negative, NK cell-negative, due to adenosine deaminase deficiency (OMIM:102700)
- IKZF2 (IKAROS family zinc finger 2): immunodysregulation with variable immunodeficiency and autoimmunity (OMIM:621233, 1/2)
- KDM6A (lysine demethylase 6A): Kabuki syndrome 1 (OMIM:147920, 1/13)
- CD247 (CD247 molecule): immunodeficiency 25 (OMIM:610163, 2/2)
- SH3KBP1 (SH3 domain containing kinase binding protein 1): immunodeficiency 61 (OMIM:300310, 2/2)
- KMT2D (lysine methyltransferase 2D): Kabuki syndrome 1 (OMIM:147920, 1/13)
- ATM (ATM serine/threonine kinase): ataxia telangiectasia (OMIM:208900)

Further genes annotated to more specific terms (1):
- CD3G (CD3 gamma subunit of T-cell receptor complex)

Phenotype: Decreased circulating IgG2 concentration
A reduction in immunoglobulin levels of the IgG2 subclass in the blood circulation.
Identifier: HP:0008348
Synonyms: Decreased circulating IgG2 level; Decreased IgG2 level in blood; Immunoglobulin IgG2 deficiency; Reduced IgG2 levels
Parent terms: is a Decreased circulating IgG subclass concentration
Child terms with annotated genes: Chronic decreased circulating IgG2 concentration (1)
